# NLS-bearing protein import into nucleus

Organism: Bos taurus
Source: Gene Ontology annotations
Aspect: biological process
Evidence codes: IBA biological aspect of ancestor; IEA electronic annotation

The directed movement of a protein bearing a nuclear localization signal (NLS) from the cytoplasm into the nucleus, across the nuclear envelope.

Genes annotated directly (3):
- KPNA4 (karyopherin subunit alpha 4): involved in, IEA
- KPNB1 (karyopherin subunit beta 1): involved in, IEA
- RANBP2 (RAN binding protein 2): involved in, IBA; IEA

Genes annotated directly: involved in, IBA (4):
- KPNA1 (karyopherin subunit alpha 1)
- KPNA5 (karyopherin subunit alpha 5)
- KPNA6 (karyopherin subunit alpha 6)
- KPNA7 (karyopherin subunit alpha 7)

Identifier: GO:0006607
Synonyms: NLS-bearing substrate import into cell nucleus; NLS-bearing substrate import into nucleus; NLS-bearing substrate transport from cytoplasm to nucleus; NLS-bearing substrate-nucleus import
Parent terms: is a protein import into nucleus
